Organism: Arabidopsis thaliana
Source: Gene Ontology annotations
Aspect: molecular function
Evidence codes: IDA direct assay; IEA electronic annotation; ISS sequence or structural similarity; TAS traceable author statement

Genes annotated directly (11):
- PYRB (PYRIMIDINE B): enables, IEA
- ACR6 (ACT domain repeat 6): enables, ISS PMID:12481063
- OTC (ornithine carbamoyltransferase): enables, IEA
- ACR7 (ACT domain repeat 7): enables, ISS PMID:12481063
- ACR3 (ACT domain repeat 3): enables, ISS PMID:12481063
- ACR1 (ACT domain repeat 1): enables, ISS PMID:12481063
- GRF11 (general regulatory factor 11): enables, TAS PMID:10836149
- ACR8 (ACT domain repeat 8): enables, ISS PMID:12481063
- AT2G10450 (14-3-3 family protein): enables, TAS PMID:10836149
- JAR1 (Auxin-responsive GH3 family protein): enables, IDA PMID:28223489
- ACR5 (ACT domain repeat 5): enables, ISS PMID:12481063

Further genes annotated to more specific terms (2):
- AT5G13370 (Auxin-responsive GH3 family protein)
- NAGK (N-acetyl-l-glutamate kinase)

GO term: amino acid binding
Binding to an amino acid, organic acids containing one or more amino substituents.
Identifier: GO:0016597
Parent terms: is a binding
Child terms with annotated genes: arginine binding (1); L-glutamine binding (1); L-leucine binding (1)
